# NONMMUG036101

Organism: Mus musculus
Source: miEAA, NPInter mature

microRNAs (7):
- mmu-miR-296-5p
- mmu-miR-139-5p
- mmu-miR-500-3p
- mmu-miR-544-5p
- mmu-miR-155-5p
- mmu-miR-802-5p
- mmu-miR-501-3p
